CAL-33
Homo sapiens, Harmonizome dataset COSMIC Cell Line Gene Mutation Profiles

Human tongue squamous cell carcinoma established from the surgically removed fragment of a tongue lesion from a 69-year-old man with moderately differentiated squamous cell carcinoma of the tongue in 1983 (prior to therapy). (BRENDA Tissue and Enzyme Source Ontology, BTO_0000941)

Set type: cell line
Association: gene-cell line associations by mutation of gene in cell line
Measurement: gene mutation by data aggregation

Genes (423):
ABCA12, ABCA13, ABCA3, ABTB2, ACACB, ACBD3, ACHE, ACO1, ACSS3, ADAM17, ADAM29, ADAMTS13, ADAMTS15, ADAMTSL1, ADAMTSL2, ADCY4, ADCYAP1R1, ADGRG7, AEBP2, AFF3, AFP, AKAP8L, ALDH3B2, AMDHD2, ANKLE1,
ANKRD12, ANKRD30B, ANKRD36C, AOC3, AP3M1, APC, APCDD1L, APPL2, ARAP1, ARHGEF11, ARID5B, ASF1B, ASPDH, ASPM, ATG13, ATP2B1, BACH2, BANP, BIK, BTBD8, BTNL8, CACNA1G, CACNA2D4, CAND2, CAPN2,
CARF, CASK, CASP8, CCHCR1, CCNDBP1, CD164L2, CD1A, CD2AP, CDCP2, CDH13, CDHR1, CDKN2A, CELA2B, CEP57, CEP63, CHD2, CHST13, CHST15, CIC, CIT, CLCNKB, CLINT1, CLN3, CLVS2, CNOT3,
CNTNAP1, CNTNAP5, COL17A1, COL5A2, CPA5, CPEB2, CREBZF, CRHR1, CSMD3, CSNK1D, CTAGE1, CWH43, CYP2C19, CYP2R1, DENND2A, DES, DGKI, DHX32, DIAPH1, DMBT1, DNAH1, DNAH11, DNAH5, DNAJC7, DOCK1,
DPYSL2, DST, DYM, DYNC1H1, DYNC2I1, EDDM3A, EEF2, EIF2AK1, ELAVL2, ENOX1, ENPP6, EP300, EPB41L4A, EPRS1, ERBB2, ERBB4, ERG, F11R, FAM193A, FAM3B, FAM3D, FAM47A, FAT1, FCRL4, FFAR4,
FGF12, FHIP1B, FIGN, FLG, FMO6P, FOLH1B, FREM1, FTSJ3, G2E3, GALNT6, GAP43, GARNL3, GFI1B, GHRH, GJC3, GNAZ, GOLGA6B, GPR137, GPR180, GPS1, GRIA1, GRINA, GRK7, H1-2, H4C13,
H4C8, HAL, HAO2, HAS2, HBS1L, HCN2, HDAC6, HELZ2, HLA-A, HLA-DOA, HMCN1, HMGB1, HOXC9, HRG, HRNR, HSD17B11, HSD17B12, HSP90B1, HSPG2, HTR5A, HUWE1, HYDIN, IBA57, IFNL1, IFT172,
IGF2R, IL1RAP, IL20RA, INSRR, IPO5, IQSEC2, ITGAD, ITGAV, ITGB1, ITSN2, JPH2, KCNA4, KCNK5, KCNMA1, KDM4B, KIAA1671, KLF10, KMT2A, KMT2C, KMT5A, KMT5B, KRT2, KRTAP5-1, LAMA5, LAMC1,
LILRB5, LMBRD1, LMOD3, LRBA, LTBP1, MACF1, MAEL, MAN2C1, MAP1A, MAP4K4, MAST4, MASTL, MBLAC2, MC2R, MCM9, MED12, MED13L, METTL14, MIER2, MIR3654, MLLT10, MOXD1, MRC2, MRPL55, MSH3,
MSH5, MSL3, MTO1, MTUS2, MUC1, MUC16, MUC19, MUC21, MUC5AC, MUC5B, MYBPC2, MYCBP2, MYH9, MYO15A, MYO9A, NAA11, NADK, NALCN, NAMPTP1, NBAS, NBEAL1, NBEAL2, NDE1, NDUFAB1, NEO1,
NFASC, NFIB, NIN, NINL, NLRP6, NME2P1, NME3, NOMO3, OBSCN, OPA1, OR2M7, OR2T33, OR51E2, OR51G1, OR5AR1, OTUD7A, PADI1, PCDH18, PCDHA8, PCDHB4, PCDHGA10, PCF11, PCK2, PCNT, PCNX3,
PDCL, PDYN, PDZRN3, PHACTR2, PHRF1, PIAS2, PIK3C2G, PIK3CA, PKD1, PKD1L3, PLXNB2, PNPLA5, POGLUT3, POLI, POLQ, POLRMT, POU4F1, PPARGC1B, PPFIA2, PRH2, PRKAG3, PRKCE, PRMT2, PRPF40B, PRR14L,
PRRC2B, PRSS36, PTPN13, PTPN21, RAB11FIP5, RAB3A, RAB3IL1, RAPGEF3, RAPGEFL1, RASGRP1, RBM12, RBM27, RBM44, RERG, RFX3, RGL3, RHPN2, RIF1, RIGI, RIMBP2, RNASE2, RNASEL, RNF126, RNPEPL1, RPGRIP1,
RPN2, RPS6KA1, RPUSD4, SART1, SCO2, SEC24C, SEMA6B, SETX, SFMBT2, SIRPB1, SLC22A20P, SLC28A2, SLC44A3, SLC4A1AP, SLC5A9, SLC75A1, SMAD4, SMARCC2, SMG5, SNX13, SPHK2, SRRM2, STON2, STX2, SUGT1,
SYNE1, SZT2, TAF5, TANC1, TBC1D3P2, TCF25, TDP2, TECPR2, TEX2, TFAP2D, THEMIS, THOC2, THRAP3, THSD1, TMPRSS11A, TNFRSF10B, TNP1, TOMM40L, TP53, TP53BP1, TPSD1, TRAM1L1, TRIO, TRPA1, TSPAN10,
TTN, TXNRD1, UAP1L1, UBALD1, UGT2B15, ULK1, UNC13B, UNC80, UPB1, URB1, USF3, USP49, VCF2, VPS52, WAPL, WDFY3, WDR36, WDR81, WNT3, XKR3, XPOT, XYLT1, YTHDC1, ZBTB43, ZBTB8A,
ZDBF2, ZDHHC15, ZFYVE26, ZKSCAN8, ZMYM5, ZNF154, ZNF256, ZNF260, ZNF317, ZNF335, ZNF354C, ZNF394, ZNF419, ZNF438, ZNF454, ZNF543, ZNF592, ZNF677, ZNF680, ZNF689, ZNF737, ZNF749, ZSCAN29
